Organism: Homo sapiens
Source: HumanCyc, ConsensusPathDB

Genes (9):
ALAD, ALAS1, ALAS2, CPOX, FECH, HMBS, PPOX, UROD, UROS

Pathway: heme biosynthesis
